Organism: Canis lupus familiaris
Source: Gene Ontology annotations
Aspect: molecular function
Evidence codes: IEA electronic annotation

Genes annotated directly (1):
- DHDH (dihydrodiol dehydrogenase): enables, IEA

GO term: galactose 1-dehydrogenase (NADP+) activity
Catalysis of the reaction: D-galactose + NADP+ = D-galactonolactone + NADPH.
Identifier: GO:0047910
Parent terms: is a oxidoreductase activity, acting on the CH-OH group of donors, NAD or NADP as acceptor
